Organism: Xenopus tropicalis
Source: Gene Ontology annotations
Aspect: cellular component
Evidence codes: IBA biological aspect of ancestor; IEA electronic annotation

Genes annotated directly (1):
- c1h22orf39 (chromosome 1 C22orf39 homolog): located in, IEA

Genes annotated directly: is active in, IBA (11):
- adgrb3 (adhesion G protein-coupled receptor B3)
- c1ql1 (complement component 1, q subcomponent-like 1)
- c1ql2 (complement C1q like 2)
- c1ql3 (complement component 1, q subcomponent-like 3)
- c1ql4 (complement component 1, q subcomponent-like 4)
- c1qtnf3 (C1q and TNF related 3)
- cbln1 (cerebellin 1 precursor)
- cbln2 (cerebellin 2 precursor)
- cbln4 (cerebellin 4 precursor)
- cdh8 (cadherin 8)
- prss12 (serine protease 12)

GO term: synaptic cleft
The narrow gap that separates the presynaptic and postsynaptic membranes, into which neurotransmitter is released.
Identifier: GO:0043083
Parent terms: is a cellular anatomical structure; part of extracellular region
